Disease: syndactyly type 8
Species: Homo sapiens
Database: Alliance of Genome Resources disease annotations
Description: A syndactyly characterized by isolated fusion of the fourth and fifth metacarpals that has material basis in hemizygous or homozygous mutation in the FGF16 gene on chromosome Xq21.1.
Identifier: DOID:0111813
Synonyms: fusion of metacarpals 4 and 5; Metacarpal 4 5 Fusion; MF4
Parent terms: is a X-linked recessive disease; is a syndactyly; is a Congenital Hand Deformities
Evidence codes: IAGP association of genotype and phenotype

Associated genes (1):
- FGF16 (fibroblast growth factor 16): implicated, IAGP
